microRNA set: positive regulation of calcium ion import across plasma membrane (GO:1905665)
Species: Homo sapiens
Database: miEAA, GO Annotations indirect mature

microRNAs (145):
hsa-miR-106b-5p, hsa-miR-10b-5p, hsa-miR-1178-3p, hsa-miR-122-5p, hsa-miR-1253, hsa-miR-1267, hsa-miR-129-5p, hsa-miR-1306-5p, hsa-miR-143-5p, hsa-miR-145-5p, hsa-miR-150-5p, hsa-miR-17-5p, hsa-miR-181a-2-3p, hsa-miR-181a-5p, hsa-miR-1827, hsa-miR-183-5p, hsa-miR-1910-3p, hsa-miR-1915-3p, hsa-miR-1976, hsa-miR-204-5p, hsa-miR-20a-5p, hsa-miR-20b-5p, hsa-miR-211-5p, hsa-miR-214-5p, hsa-miR-24-3p,
hsa-miR-26b-5p, hsa-miR-298, hsa-miR-29a-3p, hsa-miR-29a-5p, hsa-miR-30a-5p, hsa-miR-30b-5p, hsa-miR-30c-5p, hsa-miR-30d-5p, hsa-miR-30e-5p, hsa-miR-3127-3p, hsa-miR-3163, hsa-miR-3185, hsa-miR-3189-5p, hsa-miR-335-5p, hsa-miR-33a-3p, hsa-miR-340-5p, hsa-miR-34a-5p, hsa-miR-3650, hsa-miR-367-5p, hsa-miR-369-3p, hsa-miR-376a-3p, hsa-miR-377-5p, hsa-miR-383-3p, hsa-miR-3920, hsa-miR-3922-5p,
hsa-miR-409-3p, hsa-miR-4279, hsa-miR-4284, hsa-miR-4294, hsa-miR-4423-5p, hsa-miR-4424, hsa-miR-4438, hsa-miR-4466, hsa-miR-4493, hsa-miR-4649-3p, hsa-miR-4668-3p, hsa-miR-4698, hsa-miR-4704-5p, hsa-miR-4707-5p, hsa-miR-4714-3p, hsa-miR-4722-3p, hsa-miR-4726-3p, hsa-miR-4735-5p, hsa-miR-4746-3p, hsa-miR-4755-5p, hsa-miR-4758-3p, hsa-miR-4760-3p, hsa-miR-4790-3p, hsa-miR-498-5p, hsa-miR-5006-3p,
hsa-miR-504-3p, hsa-miR-5089-5p, hsa-miR-5093, hsa-miR-515-5p, hsa-miR-5189-3p, hsa-miR-519d-3p, hsa-miR-519e-5p, hsa-miR-520a-5p, hsa-miR-525-5p, hsa-miR-532-3p, hsa-miR-548ac, hsa-miR-548as-3p, hsa-miR-548bb-3p, hsa-miR-548c-3p, hsa-miR-548d-3p, hsa-miR-548h-3p, hsa-miR-548z, hsa-miR-5587-3p, hsa-miR-5692a, hsa-miR-5698, hsa-miR-5699-5p, hsa-miR-578, hsa-miR-580-3p, hsa-miR-582-3p, hsa-miR-605-3p,
hsa-miR-6086, hsa-miR-6126, hsa-miR-619-5p, hsa-miR-623, hsa-miR-629-3p, hsa-miR-6501-5p, hsa-miR-6504-3p, hsa-miR-6506-5p, hsa-miR-6509-3p, hsa-miR-651-3p, hsa-miR-6511a-5p, hsa-miR-6514-3p, hsa-miR-655-5p, hsa-miR-656-3p, hsa-miR-6727-3p, hsa-miR-6734-3p, hsa-miR-6747-3p, hsa-miR-675-5p, hsa-miR-6752-3p, hsa-miR-6756-3p, hsa-miR-6758-3p, hsa-miR-6763-3p, hsa-miR-6764-5p, hsa-miR-6769a-3p, hsa-miR-6770-5p,
hsa-miR-6778-3p, hsa-miR-6811-3p, hsa-miR-6812-3p, hsa-miR-6814-5p, hsa-miR-6818-5p, hsa-miR-6832-3p, hsa-miR-6840-3p, hsa-miR-6847-3p, hsa-miR-6851-3p, hsa-miR-7106-3p, hsa-miR-7113-3p, hsa-miR-7151-3p, hsa-miR-744-3p, hsa-miR-7977, hsa-miR-8055, hsa-miR-8057, hsa-miR-8063, hsa-miR-875-3p, hsa-miR-9-3p, hsa-miR-93-5p
